# seminiferous tubule development

Organism: Homo sapiens
Source: miEAA, miRPathDB GO Biological process mature

microRNAs (3):
hsa-miR-182-5p hsa-miR-205-5p hsa-miR-4799-5p
